# succinate transmembrane transport

Organism: Gallus gallus
Source: Gene Ontology annotations
Aspect: biological process
Evidence codes: IBA biological aspect of ancestor; IEA electronic annotation

The process in which succinate is transported across a membrane.

Genes annotated directly (4):
- SLC13A2 (solute carrier family 13 member 2): involved in, IBA; IEA
- SLC13A5 (solute carrier family 13 member 5): involved in, IEA
- SLC25A10 (solute carrier family 25 member 10): involved in, IBA
- A0A8V0ZSH6: involved in, IEA

Identifier: GO:0071422
Synonyms: succinate membrane transport; transmembrane succinate transport
Parent terms: is a succinate transport; is a carboxylic acid transmembrane transport
